Organism: Caenorhabditis elegans
Source: Alliance of Genome Resources curated wild-type expression

Genes expressed here (95):
- acc-1 (Acetylcholine-gated chloride channel subunit acc-1;Ligand-gated ion channel 50): (Nematoda Life Stage, in situ reporter) PMID:26705699
- ace-2 (Carboxylic ester hydrolase): (Nematoda Life Stage, in situ reporter) PMID:26705699
- acr-15 (Acetylcholine receptor subunit alpha-type acr-15): (Nematoda Life Stage, in situ reporter) PMID:17081982
- acr-16 (Acetylcholine receptor subunit alpha-type acr-16): (Nematoda Life Stage, in situ reporter) PMID:17081982
- acr-18 (AcetylCholine Receptor): (Nematoda Life Stage, in situ reporter) PMID:23577128
- add-1 (Adducin-related protein 1;Class II aldolase/adducin N-terminal domain-containing protein): (Nematoda Life Stage, in situ reporter) PMID:22307086
- alr-1 (Homeobox ARX homolog alr-1): (L4 larva Ce, in situ reporter) PMID:32814896
- ast-1 (Transcription factor ast-1): (Nematoda Life Stage, in situ reporter) PMID:16584723
- avr-14 (Ig-like domain-containing protein;Neurotransmitter-gated ion-channel ligand-binding domain-containing protein): (Nematoda Life Stage, in situ reporter) PMID:37691148
- cam-1 (Tyrosine-protein kinase receptor cam-1): (Nematoda Life Stage, in situ reporter) PMID:10556063
- cank-26 (Cilia- and flagella-associated protein 157): (Nematoda Life Stage, in situ reporter) PMID:15693946
- ceh-100 (Homeobox domain-containing protein): (L4 larva Ce, expression assay) PMID:32814896
- ceh-18 (Homeobox protein ceh-18;POU domain protein): (L4 larva Ce, in situ reporter) PMID:32814896
- ceh-21 (Homeobox protein ceh-21): (L4 larva Ce, in situ reporter) PMID:32814896
- ceh-30 (Homeobox protein ceh-30): (L4 larva Ce, in situ reporter) PMID:32814896
- ceh-38 (Homeobox protein ceh-38;One cut domain family member): (L4 larva Ce, in situ reporter) PMID:32814896
- ceh-39 (Homeobox protein ceh-39): (L4 larva Ce, in situ reporter) PMID:32814896
- ceh-41 (Homeobox domain-containing protein): (L4 larva Ce, in situ reporter) PMID:32814896
- ceh-44 (Homeobox protein cut-like ceh-44): (L4 larva Ce, expression assay) PMID:32814896
- ceh-48 (One cut domain family member): (L4 larva Ce, in situ reporter) PMID:32814896
- ceh-58 (Homeobox domain-containing protein): (L4 larva Ce, expression assay) PMID:32814896
- ceh-74 (Homeobox domain-containing protein): (L4 larva Ce, in situ reporter) PMID:32814896
- ceh-82 (Homeobox domain-containing protein): (L4 larva Ce, in situ reporter) PMID:32814896
- ceh-88 (Homeobox domain-containing protein): (L4 larva Ce, in situ reporter) PMID:32814896
- ceh-89 (Homeodomain-only protein): (L4 larva Ce, expression assay) PMID:32814896
- cho-1 (High-affinity choline transporter 1): (Nematoda Life Stage, in situ reporter) PMID:26705699
- clr-1 (Receptor-type tyrosine-protein phosphatase;protein-tyrosine-phosphatase): (Nematoda Life Stage, in situ reporter) PMID:29742100
- cni-1 (Protein cornichon homolog 1): (Nematoda Life Stage, in situ reporter) PMID:24094107
- crh-1 (CREB homolog crh-1): (Nematoda Life Stage, in situ reporter) PMID:31413073
- csk-1 (Serine-threonine/tyrosine-protein kinase catalytic domain-containing protein;Tyrosine-protein kinase csk-1): (Nematoda Life Stage, in situ reporter) PMID:12527374
- dbl-1 (Protein dbl-1): (Nematoda Life Stage, in situ reporter) PMID:23019581
- dop-3 (Dopamine receptor 3): (Nematoda Life Stage, in situ reporter) PMID:33378642
- fax-1 (Nuclear hormone receptor family member fax-1): (Nematoda Life Stage, immunohistochemistry) PMID:16183052
- flp-1 (SQPNFLRF-amide): (Nematoda Life Stage, in situ reporter) PMID:9733518; (Nematoda Life Stage, in situ reporter) PMID:15236235
- flp-18 (SVPGVLRF-amide 3): (Nematoda Life Stage, in situ reporter) PMID:35239681; (Nematoda Life Stage, in situ reporter) PMID:15236235; 2 more
- flp-22 (SPSAKWMRF-amide 3): (Nematoda Life Stage, in situ reporter) PMID:15236235
- frpr-16 (G-protein coupled receptors family 1 profile domain-containing protein): (Nematoda Life Stage, in situ reporter) PMID:34465863
- frpr-5 (G-protein coupled receptors family 1 profile domain-containing protein;G_PROTEIN_RECEP_F1_2 domain-containing protein): (Nematoda Life Stage, in situ reporter) PMID:34741504
- gab-1 (Gamma-aminobutyric acid receptor subunit beta): (Nematoda Life Stage, in situ reporter) PMID:27740909
- glr-1 (Glutamate receptor 1): (Nematoda Life Stage, in situ reporter) PMID:37691148; (Nematoda Life Stage, in situ reporter) PMID:7477293; 2 more
- glr-2 (Glutamate receptor 2): (Nematoda Life Stage, in situ reporter) PMID:15371514; (Nematoda Life Stage, in situ reporter) PMID:11222641; 1 more
- glr-4 (GLutamate Receptor family (AMPA)): (Nematoda Life Stage, in situ reporter) PMID:33378642; (Nematoda Life Stage, in situ reporter) PMID:11222641
- glr-5 (GLutamate Receptor family (AMPA)): (Nematoda Life Stage, in situ reporter) PMID:11222641
- got-1.2 (Aspartate aminotransferase, cytoplasmic): (Nematoda Life Stage, in situ reporter) PMID:29649217
- gpa-14 (Guanine nucleotide-binding protein alpha-14 subunit): (Nematoda Life Stage, in situ reporter) PMID:10192394
- grk-2 (G protein-coupled receptor kinase 2): (Nematoda Life Stage, in situ reporter) PMID:28968387
- grld-1 (RRM domain-containing protein): (Nematoda Life Stage, in situ reporter) PMID:21037582
- inx-7 (Innexin;Innexin-7): (Nematoda Life Stage, in situ reporter) PMID:19621339
- kel-8 (BACK domain-containing protein;BTB domain-containing protein;Kelch-like protein 8): (Nematoda Life Stage, in situ reporter) PMID:16394099
- kvs-3 (BTB domain-containing protein): (Nematoda Life Stage, in situ reporter) PMID:33259792
- kvs-4 (BTB domain-containing protein;putative voltage-gated potassium channel subunit kvs-4): (Nematoda Life Stage, in situ reporter) PMID:33259792
- lag-2 (Protein lag-2): (Nematoda Life Stage, in situ reporter) PMID:21549604
- lgc-37 (Ligand-Gated ion Channel): (Nematoda Life Stage, in situ reporter) PMID:27740909
- lgc-58 (Ligand-Gated ion Channel): (Nematoda Life Stage, in situ reporter)
- lin-11 (Protein lin-11): (Nematoda Life Stage, in situ reporter) PMID:11546744; (L4 larva Ce, expression assay) PMID:32814896
- lin-29 (C2H2-type domain-containing protein;Zinc finger transcription factor lin-29): (adult Ce, expression assay) PMID:30599092; (L4 larva Ce, expression assay) PMID:30599092
- lin-41 (Protein lin-41): (Nematoda Life Stage, expression assay) PMID:35622497
- magi-1 (Guanylate kinase;Membrane-associated guanylate kinase, WW and PDZ domain-containing protein 2;PDZ domain-containing protein): (Nematoda Life Stage, immunohistochemistry) PMID:19242552; (Nematoda Life Stage, in situ reporter) PMID:19551147
- mps-2 (MiRP K channel accessory Subunit): (adult Ce, in situ reporter) PMID:33259792
- msi-1 (RNA-binding protein Musashi homolog 1): (Nematoda Life Stage, in situ reporter) PMID:24630719
- nhr-66 (Nuclear hormone receptor family member nhr-66): (Nematoda Life Stage, expression assay) PMID:33259792
- nhr-67 (Nuclear hormone receptor family member nhr-67): (Nematoda Life Stage, in situ reporter) PMID:19641012
- nmr-1 (LITAF domain-containing protein): (Nematoda Life Stage, in situ reporter) PMID:11545720; (Nematoda Life Stage, in situ reporter) PMID:11222641; 2 more
- nmr-2 (Ionotropic glutamate receptor C-terminal domain-containing protein;PBPe domain-containing protein): (Nematoda Life Stage, in situ reporter) PMID:11222641
- npr-4 (G-protein coupled receptors family 1 profile domain-containing protein): (Nematoda Life Stage, in situ reporter) PMID:19356718
- nsy-7 (Transcription factor nsy-7): (L4 larva Ce, in situ reporter) PMID:32814896
- pef-1 (Serine/threonine-protein phosphatase with EF-hands pef-1): (Nematoda Life Stage, in situ reporter) PMID:11312268
- pept-3 (Peptide transporter 3): (Nematoda Life Stage, in situ reporter) PMID:10734106
- pnc-1 (nicotinamidase): (Nematoda Life Stage, in situ reporter) PMID:24753121
- rig-1 (neuRonal IGCAM): (Nematoda Life Stage, in situ reporter) PMID:19341471
- rig-3 (Neuronal immunoglobulin domain-containing protein rig-3): (Nematoda Life Stage, in situ reporter) PMID:19341471
- rig-6 (Contactin rig-6): (Nematoda Life Stage, in situ reporter) PMID:19341471
- sax-3 (Protein sax-3): (Nematoda Life Stage, in situ reporter) PMID:33378642; (Nematoda Life Stage, in situ reporter) PMID:9458046
- src-1 (Tyrosine protein-kinase src-1): (Nematoda Life Stage, in situ reporter) PMID:12527374
- tax-6 (Serine/threonine-protein phosphatase 2B catalytic subunit): (Nematoda Life Stage, in situ reporter) PMID:11879652
- twk-2 (Potassium channel domain-containing protein): (Nematoda Life Stage, in situ reporter) PMID:35482723
- twk-40 (Potassium channel domain-containing protein): (Nematoda Life Stage, in situ reporter) PMID:35482723
- ubr-1 (E3 ubiquitin-protein ligase ubr-1): (Nematoda Life Stage, in situ reporter) PMID:29649217
- unc-103 (Cyclic nucleotide-binding domain-containing protein;Potassium voltage-gated channel unc-103): (Nematoda Life Stage, in situ reporter) PMID:12684455
- unc-116 (Kinesin heavy chain): (Nematoda Life Stage, in situ reporter) PMID:24360545
- unc-17 (Vesicular acetylcholine transporter unc-17): (Nematoda Life Stage, in situ reporter) PMID:26705699
- unc-29 (Acetylcholine receptor subunit beta-type unc-29): (Nematoda Life Stage, in situ reporter) PMID:23577128
- unc-3 (Transcription factor unc-3): (Nematoda Life Stage, in situ reporter) PMID:26705699
- unc-36 (Voltage-dependent calcium channel unc-36): (Nematoda Life Stage, in situ reporter) PMID:16838374
- unc-42 (Homeobox protein unc-42): (L4 larva Ce, expression assay) PMID:32814896; (Nematoda Life Stage, in situ reporter) PMID:26705699; 2 more
- unc-49 (Gamma-aminobutyric acid receptor subunit beta;Neur_chan_memb domain-containing protein;Neurotransmitter-gated ion-channel ligand-binding domain-containing protein;Neurotransmitter-gated ion-channel transmembrane domain-containing protein;uncharacterized protein): (Nematoda Life Stage, in situ reporter) PMID:33033264
- unc-6 (Netrin unc-6): (Nematoda Life Stage, RNA in situ) PMID:29429615; (Nematoda Life Stage, in situ reporter) PMID:8562088
- unc-7 (Innexin;Innexin unc-7): (Nematoda Life Stage, in situ reporter) PMID:19621339; (Nematoda Life Stage, in situ reporter) PMID:32923588
- unc-8 (Degenerin unc-8): (Nematoda Life Stage, in situ reporter) PMID:9010209
- unc-80 (Protein unc-80): (Nematoda Life Stage, in situ reporter) PMID:35482723
- unc-9 (Innexin;Innexin unc-9): (Nematoda Life Stage, in situ reporter) PMID:19621339
- vem-1 (Protein vem-1): (Nematoda Life Stage, in situ reporter) PMID:15483120
- wrk-1 (Ig-like domain-containing protein): (Nematoda Life Stage, in situ reporter) PMID:19341471
- zag-1 (Zinc finger E-box-binding homeobox protein zag-1): (Nematoda Life Stage, in situ reporter) PMID:30291162; (L4 larva Ce, in situ reporter) PMID:32814896
- zfh-2 (Zinc Finger and Homeobox;Zinc finger homeobox protein 4;Zinc finger protein): (L4 larva Ce, expression assay) PMID:32814896

Structure: AVAL
Ventral cord interneuron, synapses onto VA, DA, and AS motor neurons; formerly called alpha
Identifier: WBbt:0003870
Parent terms: is a lateral ganglion left neuron; is a AVA; is a head neuron
